Disease: Angioma
Species: Homo sapiens
Database: DisGeNET, curated associations
UMLS: C1959588
Class: Neoplastic Process

Associated genes (4):
- PTEN (phosphatase and tensin homolog): score 0.31; CTD; 1 papers
- IDH1 (isocitrate dehydrogenase (NADP(+)) 1): score 0.30; CTD; 1 papers
- IDH2 (isocitrate dehydrogenase (NADP(+)) 2): score 0.30; CTD; 1 papers
- YAP1 (Yes1 associated transcriptional regulator): score 0.30; CTD; 1 papers
